Relations of Homo sapiens LURAP1L in curated interaction databases, through Pathway Commons

LURAP1L interacts with APP (BioGRID) [PMID 21832049]; ARHGEF2 (BioGRID) [PMID 33961781]; ATPAF2 (IntAct/BioGRID) [PMID 32296183]; CDC42BPA (IntAct/BioGRID) [PMID 26186194, 28514442, 33961781]; CDC42BPB (IntAct/BioGRID) [PMID 26186194, 28514442, 33961781]; CDC42BPG (BioGRID) [PMID 33961781]; CFTR (IntAct) [PMID 35156780]; EPS15L1 (BioGRID) [PMID 33961781]; FAM161A (IntAct/BioGRID) [PMID 32296183]; FBXO28 (IntAct/BioGRID) [PMID 26186194, 28514442, 33961781]; HSF1 (IntAct/BioGRID) [PMID 26186194, 28514442, 33961781]; KLHL13 (BioGRID) [PMID 33961781]; NEFM (IntAct/BioGRID) [PMID 26186194, 28514442, 33961781]; NOD2 (BioGRID) [PMID 27812135]; PATZ1 (IntAct/BioGRID) [PMID 32296183]; PRPH (IntAct) [PMID 32814053]; SDCBP (IntAct/BioGRID) [PMID 32296183]; SHTN1 (IntAct/BioGRID) [PMID 26186194, 28514442, 33961781]; SNAP29 (BioGRID) [PMID 26186194, 33961781]; SNTB2 (IntAct/BioGRID) [PMID 26186194, 28514442, 33961781]; TBCCD1 (IntAct/BioGRID) [PMID 32296183]; TP53RK (BioGRID) [PMID 26186194].